Soft Tissue Injuries
Homo sapiens, Harmonizome dataset HuGE Navigator Gene-Phenotype Associations

Set type: phenotype
Association: gene-phenotype associations by automated GWAS curation
Measurement: genetic association by text-mining

Genes (8):
- CCL2 (C-C motif chemokine ligand 2)
- COL1A1 (collagen type I alpha 1 chain)
- COL5A1 (collagen type V alpha 1 chain)
- ELN (elastin)
- IGF2 (insulin like growth factor 2)
- SOX15 (SRY-box transcription factor 15)
- TNC (tenascin C)
- TTN (titin)
